# touch resistant tail

Organism: Caenorhabditis elegans
Source: WormBase phenotype annotations

Failure to execute a characteristic response when struck or stroked in the posterior region. In C. elegans, animals move forward movement when struck or stroked in the posterior region, usually with a hair or similar fiber. The posterior region lies between the vulva and the tail.

Genes whose perturbation gives this phenotype (11):
- deg-1 (Degenerin deg-1): (allele) WB:WBVar00266506
- deg-3 (Acetylcholine receptor subunit alpha-type deg-3): (allele) WB:WBVar00266693
- egl-47 (putative G-protein coupled receptor egl-47): (allele) WBPaper00001133
- egl-5 (Homeobox protein egl-5): (allele) WBPaper00001133
- lin-32 (Protein lin-32): (allele) WBPaper00001125
- mec-4 (Degenerin mec-4): (allele) WBPaper00000502
- mec-7 (Tubulin beta-1 chain): (allele) WBPaper00001163
- mps-1 (MiRP K channel accessory Subunit): (allele) WBPaper00033073
- polg-1 (DNA-directed DNA polymerase): (allele) WBPaper00053883
- R186.13 (ncRNA): (allele) WBPaper00033073
- shw-3 (BTB domain-containing protein): (allele) WBPaper00033073

Identifier: WBPhenotype:0000316
Parent terms: is a touch resistant
